Human Inh L1 LAMP5 NMBR
Homo sapiens, Enrichr library Allen Brain Atlas 10x scRNA 2021

Set type: marker genes of a cell type
Resource: https://portal.brain-map.org/

Up-regulated or higher (19):
- SRM (spermidine synthase)
- SCRG1 (stimulator of chondrogenesis 1)
- TRIM24 (tripartite motif containing 24)
- LOC101927613
- SNCAIP (synuclein alpha interacting protein)
- NIPAL3 (NIPA like domain containing 3)
- BPNT1 (3'(2'), 5'-bisphosphate nucleotidase 1)
- COLQ (collagen like tail subunit of asymmetric acetylcholinesterase)
- IL6ST (interleukin 6 cytokine family signal transducer)
- NLGN4Y (neuroligin 4 Y-linked)
- ADGRB1 (adhesion G protein-coupled receptor B1)
- LOC101927768
- ARHGEF26-AS1 (ARHGEF26 antisense RNA 1)
- LOC646762
- OCA2 (OCA2 melanosomal transmembrane protein)
- PVT1 (Pvt1 oncogene)
- LOC105379067
- CDC5L (cell division cycle 5 like)
- FAT1 (FAT atypical cadherin 1)

Down-regulated or lower (48):
DTX3, RUNDC3B, PLXNA4, PCDH7, GAB2, SRRM3, HAPSTR1, LINC00342, SPECC1, FTX, FHIT, VSNL1, PCDH9, LOC101928383, ARFGEF3, KLHL29, ODF2L, ARPP21, ASTN2, PPARGC1A, DLGAP2, STMN2, CALM3, WDR19, ADD3,
ARHGAP26, LRCH1, ZNF804A, BICDL1, SNX9, ARL6IP4, LOC100505797, MARK1, NR3C1, ASIC2, BRINP1, GAP43, FAM153CP, SGSM1, RPL7A, GPR155, DYNC1I2, DENND3, NORAD, CNKSR2, RNF180, CADM1, LOC105377751
